Gene list: C5orf66-AS2
Species: Homo sapiens
Database: Enrichr library lncHUB lncRNA Co-Expression
Set type: genes whose expression correlates most with the named gene across public RNA-seq samples
Resource: https://amp.pharm.mssm.edu/lnchub/

Genes (100):
- SPDYE5 (speedy/RINGO cell cycle regulator family member E5)
- H2BC15 (H2B clustered histone 15)
- OR52E8 (olfactory receptor family 52 subfamily E member 8)
- ANKRD61 (ankyrin repeat domain 61)
- TAS2R4 (taste 2 receptor member 4)
- BIRC6 (baculoviral IAP repeat containing 6)
- H1-3 (H1.3 linker histone, cluster member)
- INO80D (INO80 complex subunit D)
- H4C2 (H4 clustered histone 2)
- H2AC15 (H2A clustered histone 15)
- TAS2R50 (taste 2 receptor member 50)
- TAS2R31 (taste 2 receptor member 31)
- GCNT7 (glucosaminyl (N-acetyl) transferase family member 7)
- ADAM20 (ADAM metallopeptidase domain 20)
- RBM15 (RNA binding motif protein 15)
- GDAP2 (ganglioside induced differentiation associated protein 2)
- ANKRD36C (ankyrin repeat domain 36C)
- GJA9 (gap junction protein alpha 9)
- ZNF805 (zinc finger protein 805)
- USF3 (upstream transcription factor family member 3)
- VPS13B (vacuolar protein sorting 13 homolog B)
- DGKH (diacylglycerol kinase eta)
- OCLM
- ZNF460 (zinc finger protein 460)
- ANKRD36 (ankyrin repeat domain 36)
- OR52E5 (olfactory receptor family 52 subfamily E member 5)
- ELOA3P (elongin A3, pseudogene)
- AFG2A (AAA ATPase AFG2A)
- PHC3 (polyhomeotic homolog 3)
- SHPRH (SNF2 histone linker PHD RING helicase)
- OR2D3 (olfactory receptor family 2 subfamily D member 3)
- ZBTB37 (zinc finger and BTB domain containing 37)
- ELOA3BP (elongin A3 family member B, pseudogene)
- OR52E4 (olfactory receptor family 52 subfamily E member 4)
- ATXN1 (ataxin 1)
- TMPPE (transmembrane protein with metallophosphoesterase domain)
- H3C12 (H3 clustered histone 12)
- OR9A2 (olfactory receptor family 9 subfamily A member 2)
- KCNRG (potassium channel regulator)
- NEBL (nebulette)
- RC3H1 (ring finger and CCCH-type domains 1)
- ELOA3DP (elongin A3 family member D, pseudogene)
- LCOR (ligand dependent nuclear receptor corepressor)
- H4C4 (H4 clustered histone 4)
- ZBED6 (zinc finger BED-type containing 6)
- ARID2 (AT-rich interaction domain 2)
- DEFB108B (defensin beta 108B)
- OR1L4 (olfactory receptor family 1 subfamily L member 4)
- DIP2C-AS1 (DIP2C antisense RNA 1)
- ANKRD26 (ankyrin repeat domain 26)
- DNAH14 (dynein axonemal heavy chain 14)
- H2BC7 (H2B clustered histone 7)
- SPATA31G1 (SPATA31 subfamily G member 1)
- H2BC14 (H2B clustered histone 14)
- TNRC6B (trinucleotide repeat containing adaptor 6B)
- SPDYE2B (speedy/RINGO cell cycle regulator family member E2B)
- UBN2 (ubinuclein 2)
- H2BC13 (H2B clustered histone 13)
- ZNF782 (zinc finger protein 782)
- OR1L6 (olfactory receptor family 1 subfamily L member 6)
- MTX3 (metaxin 3)
- ATXN7 (ataxin 7)
- OR2D2 (olfactory receptor family 2 subfamily D member 2)
- SLC9C1 (solute carrier family 9 member C1)
- ALMS1 (ALMS1 centrosome and basal body associated protein)
- ATXN3L (ataxin 3 like)
- CLDN20 (claudin 20)
- H4C5 (H4 clustered histone 5)
- GARIN6 (golgi associated RAB2 interactor family member 6)
- BDP1 (BDP1 general transcription factor IIIB subunit)
- TAS2R19 (taste 2 receptor member 19)
- OR52E6 (olfactory receptor family 52 subfamily E member 6)
- GPR52 (G protein-coupled receptor 52)
- CDR1 (cerebellar degeneration related 1)
- H2AC17 (H2A clustered histone 17)
- CEP350 (centrosomal protein 350)
- SPDYE2 (speedy/RINGO cell cycle regulator family member E2)
- H2AC14 (H2A clustered histone 14)
- TAS2R30 (taste 2 receptor member 30)
- H3C4 (H3 clustered histone 4)
- KMT2C (lysine methyltransferase 2C)
- TAS2R13 (taste 2 receptor member 13)
- ZNF407 (zinc finger protein 407)
- HAPSTR1 (HUWE1 associated protein modifying stress responses)
- ATAD2B (ATPase family AAA domain containing 2B)
- PBOV1 (prostate and breast cancer overexpressed 1)
- PRSS48 (serine protease 48)
- ASH1L (ASH1 like histone lysine methyltransferase)
- CCDC7 (coiled-coil domain containing 7)
- ZNF587B (zinc finger protein 587B)
- INTS6 (integrator complex subunit 6)
- H2BC17 (H2B clustered histone 17)
- TAS2R3 (taste 2 receptor member 3)
- SPDYE16 (speedy/RINGO cell cycle regulator family member E16)
- ANKRD36B (ankyrin repeat domain 36B)
- POU5F2 (POU domain class 5, transcription factor 2)
- ZNF236 (zinc finger protein 236)
- H1-4 (H1.4 linker histone, cluster member)
- NOTCH2NLA (notch 2 N-terminal like A)
- H2BC18 (H2B clustered histone 18)
